# MP:0003312 abnormal locomotor coordination

Organism: Mus musculus
Source: Enrichr library MGI Mammalian Phenotype 2017
Set type: genes associated with a phenotype

Genes (32):
Cacng2, Edaradd, En1, Fign, Grid2, Hcn2, Hspg2, Htt, Inpp4a, Itpr1, Kcnn2, Kif14, Kif1a, Mcoln3, Mecp2, Mpz, Myo5a, Neurl1a, Nrg1, Ntn1, Pdgfra, Pla2g6, Plcb4, Plp1, Rdh13,
Scyl1, Shc1, Slc9a1, Sytl1, Thra, Uchl1, Wnt1
